Gene list: ZFP281-21915945
Species: Mus musculus
Database: Enrichr library ESCAPE
Study: PMID:21915945
Set type: gene sets from embryonic stem cell studies: binding targets, perturbation responses, interactions and screen hits
Resource: http://www.maayanlab.net/ESCAPE/

Up-regulated or higher (110):
- Adgrl1 (adhesion G protein-coupled receptor L1)
- Adgrl2 (adhesion G protein-coupled receptor L2)
- Amotl2 (angiomotin-like 2)
- App (amyloid beta precursor protein)
- Arhgap29 (Rho GTPase activating protein 29)
- Arl4c (ADP-ribosylation factor-like 4C)
- Atp1a3 (ATPase, Na+/K+ transporting, alpha 3 polypeptide)
- Atp6v1g1 (ATPase, H+ transporting, lysosomal V1 subunit G1)
- Bbip1 (BBSome interacting protein 1)
- Ca4 (carbonic anhydrase 4)
- Cald1 (caldesmon 1)
- Caprin1 (cell cycle associated protein 1)
- Ccn1 (cellular communication network factor 1)
- Ccn2 (cellular communication network factor 2)
- Cd24a (CD24a antigen)
- Cemip2 (cell migration inducing hyaluronidase 2)
- Chd7 (chromodomain helicase DNA binding protein 7)
- Cited2 (Cbp/p300-interacting transactivator, with Glu/Asp-rich carboxy-terminal domain, 2)
- Cldn6 (claudin 6)
- Clic4 (chloride intracellular channel 4)
- Col4a2 (collagen, type IV, alpha 2)
- Cotl1 (coactosin like F-actin binding protein 1)
- Dst (dystonin)
- Eif2s3y (eukaryotic translation initiation factor 2, subunit 3, structural gene Y-linked)
- Emb (embigin)
- ENSMUSG00000068790
- ENSMUSG00000079376
- Esrp1 (epithelial splicing regulatory protein 1)
- Fabp5 (fatty acid binding protein 5, epidermal)
- Firre (functional intergenic repeating RNA element)
- Fnip1 (folliculin interacting protein 1)
- Gbp2 (guanylate binding protein 2)
- Gja1 (gap junction protein, alpha 1)
- Glrx (glutaredoxin)
- Gm10128 (predicted gene 10128)
- Gm16440 (predicted gene 16440)
- Gm3696 (predicted gene 3696)
- Gnas (GNAS complex locus)
- Grina (glutamate receptor, ionotropic, N-methyl D-aspartate-associated protein 1 (glutamate binding))
- Gyg1 (glycogenin 1)
- Hmga2 (high mobility group AT-hook 2)
- Hsd17b11 (hydroxysteroid (17-beta) dehydrogenase 11)
- Hspbp1 (HSPA (heat shock 70kDa) binding protein, cytoplasmic cochaperone 1)
- Ift25 (intraflagellar transport 25)
- Igsf3 (immunoglobulin superfamily, member 3)
- Ipo9 (importin 9)
- Itga3 (integrin alpha 3)
- Klhdc2 (kelch domain containing 2)
- Kras (Kras proto-oncogene, GTPase)
- Ktn1 (kinectin 1)
- Lamb1 (laminin B1)
- Lamp2 (lysosomal-associated membrane protein 2)
- Laptm4b (lysosomal-associated protein transmembrane 4B)
- Ldhb (lactate dehydrogenase B)
- Limd2 (LIM domain containing 2)
- Lin28a (lin-28 homolog A)
- LOC545005
- Lpp (LIM domain containing preferred translocation partner in lipoma)
- Lrrfip1 (leucine rich repeat (in FLII) interacting protein 1)
- Lzts2 (leucine zipper, putative tumor suppressor 2)
- Malat1 (metastasis associated lung adenocarcinoma transcript 1 (non-coding RNA))
- Marcks (myristoylated alanine rich protein kinase C substrate)
- Mbnl2 (muscleblind like splicing factor 2)
- Meg3 (maternally expressed 3)
- Mpzl2 (myelin protein zero-like 2)
- Myh10 (myosin, heavy polypeptide 10, non-muscle)
- Myh9 (myosin, heavy polypeptide 9, non-muscle)
- Notch3 (notch 3)
- Palld (palladin, cytoskeletal associated protein)
- Pawr (pro-apoptotic WT1 regulator)
- Pcgf5 (polycomb group ring finger 5)
- Pdpn (podoplanin)
- Pip4p2 (phosphatidylinositol-4,5-bisphosphate 4-phosphatase 2)
- Plac8 (placenta-specific 8)
- Plagl1 (pleiomorphic adenoma gene-like 1)
- Plekha1 (pleckstrin homology domain containing A1)
- Plin2 (perilipin 2)
- Pou3f1 (POU domain, class 3, transcription factor 1)
- Pphln1 (periphilin 1)
- Prnp (prion protein)
- Prom1 (prominin 1)
- Rap2c (RAP2C, member of RAS oncogene family)
- Rbms1 (RNA binding motif, single stranded interacting protein 1)
- Rbpms (RNA binding protein gene with multiple splicing)
- Rhoq (ras homolog family member Q)
- Rnf128 (ring finger protein 128)
- Rpl13 (ribosomal protein L13)
- Rragd (Ras-related GTP binding D)
- Setd7 (SET domain containing (lysine methyltransferase) 7)
- Sh3bgrl (SH3-binding domain glutamic acid-rich protein like)
- Shroom2 (shroom family member 2)
- Soat1 (sterol O-acyltransferase 1)
- Sox11 (SRY (sex determining region Y)-box 11)
- Sox4 (SRY (sex determining region Y)-box 4)
- Ssbp3 (single-stranded DNA binding protein 3)
- Stag2 (STAG2 cohesin complex component)
- Stx7 (syntaxin 7)
- Tax1bp3 (Tax1 (human T cell leukemia virus type I) binding protein 3)
- Tcf7l1 (transcription factor 7 like 1 (T cell specific, HMG box))
- Tinagl1 (tubulointerstitial nephritis antigen-like 1)
- Tmcc3 (transmembrane and coiled coil domains 3)
- Tpm4 (tropomyosin 4)
- Tuba1a (tubulin, alpha 1A)
- Vezf1 (vascular endothelial zinc finger 1)
- Wsb2 (WD repeat and SOCS box-containing 2)
- Wwc2 (WW, C2 and coiled-coil domain containing 2)
- Zc3h11a (zinc finger CCCH type containing 11A)
- Zfp207 (zinc finger protein 207)
- Zfp281 (zinc finger protein 281)
- Zmynd8 (zinc finger, MYND-type containing 8)

Down-regulated or lower (185):
5730507C01Rik, Aard, Aars1, Acly, Acp6, Ak2, Akr1b1, Aldh2, Ass1, Atf4, Atox1, Atp5f1b, Atp5mf, Atp5pd, Calr, Cars1, Ccnd3, Ccne1, Cct3, Cct7, Cct8, Cdt1, Clta, Cndp2, Cobl,
Cth, Dctpp1, Ddx39b, Dhx16, Dnajb6, Dpep2, Dppa2, Dtymk, Ebp, Eftud2, Eif1ad, Eif2d, Eif3c, Eif3d, Eif4a1, Elob, Elovl6, Eno1, Eno1b, Epop, Erh, Fam25a, Farsb, Flnb, Fth1,
Gart, Glo1, Gm12138, Gm5561, Gm5786, Gm5855, Gm5921, Got1, Gpx2, H2aj, H2ax, Hmces, Hnrnpab, Hnrnpf, Hspb1, Ier3, Imp3, Igfbp2, Immt, Itpk1, Jam2, Jarid2, Kars1, Klf4, Lap3,
Lig1, LOC72520, Lsm2, Manba, Mat2a, Mcm2, Mcm3, Mcm6, Morc1, Mrpl12, Mrpl15, Mrpl49, Mthfd2, Mybbp1a, Mylpf, N4bp1, Ndufb7, Ndufb9, Nedd8, Nfu1, Nhp2, Nolc1, Nop56, Nr0b1, Nsun2,
Nucleolin, Nupr1, Oaz1, Parp1, Pfdn6, Pfkp, Phb1, Pitrm1, Pla2g1b, Pmm1, Pnp, Rpa2, Polr1c, Porcn, Ppil1, Ppp1ca, Prelid1, Prmt1, Psmb3, Psmb4, Psmb7, Psmc3, Psmd11, Psmd13, Psmd2,
Psmd7, Psph, Pttg1, Pura, Rdm1, Rnaset2b, Rpl12, Rpl14, Rpl18, Rpl29, Rpl39l, Rpl8, Rplp0, Rps10, Rps15, Rps18, Rps2, Rps2-ps13, Rps2-ps5, Rps4l, Rps7, Rps9, Rrm2, Rtn4, Ruvbl1,
S100a10, Sae1, Samm50, Sars1, Sigmar1, Slc6a8, Slc7a5, Snrpa1, Sod1, Sod2, Ssr2, Ssr4, Stra8, Taldo1, Tex19.1, Tkt, Tmem39a, Tmsb10, Tpr, Trap1, Trim27, Tuba3a, Tuba3b, Tubb4b, Ube2s,
Ubxn1, Umps, Upp1, Uqcr11, Urah, Usp7, Xrcc5, Zscan4a, Zscan4c, Zscan4d
